Organism: Homo sapiens
Source: Probes & Drugs

Targets (4):
- ALDH1A1 (aldehyde dehydrogenase 1 family member A1): biochemical pActivity 5.45
- CAWG_05553: cellular pActivity 6.02
- MAPK1 (mitogen-activated protein kinase 1): biochemical pActivity 4.75
- MAPT (microtubule associated protein tau): biochemical pActivity 4.8

Compound: PD232536
